Organism: Canis lupus familiaris
Source: Gene Ontology annotations
Aspect: molecular function
Evidence codes: IEA electronic annotation

Genes annotated directly (1):
- GART: enables, IEA

GO term: phosphoribosylglycinamide formyltransferase activity
Catalysis of the reaction: 10-formyltetrahydrofolate + N1-(5-phospho-D-ribosyl)glycinamide = tetrahydrofolate + N2-formyl-N1-(5-phospho-D-ribosyl)glycinamide.
Identifier: GO:0004644
Parent terms: is a hydroxymethyl-, formyl- and related transferase activity
